Zbtb2 (zinc finger and BTB domain containing 2)
Mus musculus, TFLink, small-scale evidence

Targets (1):
- Trp53 (transformation related protein 53): inferred by curator [TRRUST]; chromatin immunoprecipitation assay, inferred by curator [GTRD, TRRUST]; PMID 29087512, 19380588, 27924024
